Penile Neoplasms
Homo sapiens, Rat Genome Database disease ontology annotations

Cancers or tumors of the PENIS or of its component tissues.

Identifier: DOID:9003196
Synonyms: neoplasm of penis; penile neoplasm; penile tumor; penis neoplasm
Parent terms: is a penile disease; is a Male Genital Neoplasms
Child terms with annotated genes: penile benign neoplasm (3)
Evidence codes: EXP inferred from experiment

Genes annotated directly (4):
- TP53 (tumor protein p53): EXP from CTD PMID:9626339
- PIK3CA (phosphatidylinositol-4,5-bisphosphate 3-kinase catalytic subunit alpha): EXP from CTD PMID:18355852
- KRAS (KRas proto-oncogene, GTPase): EXP from CTD PMID:18355852
- HRAS (HRas proto-oncogene, GTPase): EXP from CTD PMID:18355852

Further genes annotated to more specific terms (3):
- CCND1 (cyclin D1)
- PTGES (prostaglandin E synthase)
- TOP2A (DNA topoisomerase II alpha)
